L-glutamine metabolic process
Arabidopsis thaliana, Gene Ontology annotations

The chemical reactions and pathways involving glutamine, 2-amino-4-carbamoylbutanoic acid.

Identifier: GO:0006541
Synonyms: glutamine metabolism
Parent terms: is a proteinogenic amino acid metabolic process
Child terms with annotated genes: ammonia assimilation cycle (6); L-glutamine biosynthetic process (7)
Aspect: biological process
Evidence codes: IBA biological aspect of ancestor; IEA electronic annotation; IMP mutant phenotype

Genes annotated directly (4):
- CARB (carbamoyl phosphate synthetase B): involved in, IBA
- GFAT (putative glucosamine-fructose-6-phosphate aminotransferase): involved in, IMP PMID:30775776
- POP2 (Pyridoxal phosphate (PLP)-dependent transferases superfamily protein): acts upstream of or within, IMP PMID:23148892
- PYRB (PYRIMIDINE B): involved in, IBA

Genes annotated directly: involved in, IEA (14):
AT1G24807, AT1G24909, AT1G25083, AT1G25155, AT1G30820, AT1G63660, AT1G66860, AT2G03667, AT2G34890, AT4G02120, AT4G20320, AT5G38200, CARA, emb2742

Further genes annotated to more specific terms (12):
- DiT1 (dicarboxylate transporter 1)
- DIT2.1 (dicarboxylate transport 2.1)
- GLN1.3 (glutamine synthetase 1.3)
- GLN1;4 (glutamine synthetase 1;4)
- GLN1;5 (glutamine synthetase 1;5)
- GLT1 (NADH-dependent glutamate synthase 1)
- GLU1 (glutamate synthase 1)
- GLU2 (glutamate synthase 2)
- GS2 (glutamine synthetase 2)
- GSR 1 (uncharacterized protein)
- GSR2 (uncharacterized protein)
- NodGS (nodulin/glutamine synthase-like protein)
